Organism: Homo sapiens
Source: Probes & Drugs

Targets (14):
- ALDH1A1 (aldehyde dehydrogenase 1 family member A1): biochemical pActivity 4.45
- APEX1 (apurinic/apyrimidinic endodeoxyribonuclease 1): biochemical pActivity 5.0
- BLM (BLM RecQ like helicase): biochemical pActivity 4.57
- FBXO3 (F-box protein 3): biochemical pActivity 4.8
- FFP: biochemical pActivity 4.3
- HTT (huntingtin): biochemical pActivity 4.5
- KDM4E (lysine demethylase 4E): biochemical pActivity 4.75
- KMT2A (lysine methyltransferase 2A): biochemical pActivity 4.4
- MAPT (microtubule associated protein tau): biochemical pActivity 4.8
- MEN1 (menin 1): biochemical pActivity 4.4
- POLB (DNA polymerase beta): biochemical pActivity 5.5
- RECQL (RecQ like helicase): biochemical pActivity 5.2
- TDP1 (tyrosyl-DNA phosphodiesterase 1): biochemical pActivity 6.08
- THRB (thyroid hormone receptor beta): biochemical pActivity 4.55

Compound: D-DOPA
